# AMP kinase activity

Organism: Caenorhabditis elegans
Source: Gene Ontology annotations
Aspect: molecular function
Evidence codes: IBA biological aspect of ancestor; IEA electronic annotation; ISS sequence or structural similarity

Catalysis of the reaction: ATP + AMP = 2 ADP.

Genes annotated directly (6):
- F13E6.2 (Adenylate kinase isoenzyme 5): enables, IBA
- let-754 (Adenylate kinase): enables, IEA; IBA
- F38E11.6 (Adenylate kinase): enables, IBA
- E02H1.6 (Adenylate kinase isoenzyme 6 homolog): enables, IEA; IBA
- ZK673.2 (putative adenylate kinase isoenzyme ZK673.2): enables, IEA; ISS; IBA
- F38B2.4 (Adenylate kinase isoenzyme 1): enables, IEA; IBA

Identifier: GO:0004017
Synonyms: adenylate kinase activity
Parent terms: is a nucleoside monophosphate kinase activity
